Organism: Rattus norvegicus
Source: Gene Ontology annotations
Aspect: molecular function
Evidence codes: IBA biological aspect of ancestor; ISO sequence orthology; ISS sequence or structural similarity

Genes annotated directly (2):
- Fbl (fibrillarin rRNA 2'-O-methyltransferase): enables, ISS; IBA; ISO
- Fbll1 (fibrillarin like rRNA 2'-O-methyltransferase 1): enables, IBA

GO term: histone H2AQ104 methyltransferase activity
Catalysis of the reaction: L-glutamine(104)-[histone H2A] + S-adenosyl-L-methionine = N(5)-methyl-L-glutamine(104)-[histone H2A] + S-adenosyl-L-homocysteine + H+. Note that this corresponds to Q105 in yeast.
Identifier: GO:1990259
Synonyms: histone glutamine methylase activity; histone glutamine methyltransferase activity; histone-glutamine methyltransferase activity; histone-glutamine N-methyltransferase activity
Parent terms: is a protein-glutamine N-methyltransferase activity; is a histone H2A methyltransferase activity
